Gene list: TG(20:0/20:5(5Z,8Z,11Z,14Z,17Z)/20:0)
Species: Homo sapiens
Database: Harmonizome dataset HMDB Metabolites of Enzymes
Link: http://www.hmdb.ca/metabolites/HMDB46153
Set type: metabolite
Association: protein-metabolite associations by manual literature curation
Measurement: association by literature curation

Genes (34):
APOA1, APOA4, APOA5, APOB, APOC3, APOE, CD36, CEL, CES1, CETP, CPT1A, CPT1B, CPT2, DGAT1, DGAT2, LIPA, LIPC, LIPE, LIPF, LIPG, LPL, MGLL, MOGAT1, MOGAT2, MOGAT3,
MTTP, P4HB, PLB1, PNLIP, PNLIPRP1, PNLIPRP2, PNPLA3, PNPLA4, SLC27A1
